SNIP1 (Homo sapiens): relations recorded in MSigDB transcription factor motif sets

SNIP1 has its expression controlled by ELK1; GABPA; GABPB2; TP53.